mRNA modification
Canis lupus familiaris, Gene Ontology annotations

The covalent alteration of one or more nucleotides within an mRNA molecule to produce an mRNA molecule with a sequence that differs from that coded genetically.

Identifier: GO:0016556
Parent terms: is a RNA modification; is a mRNA metabolic process
Child terms with annotated genes: mRNA pseudouridine synthesis (9)
Aspect: biological process
Evidence codes: IBA biological aspect of ancestor; IEA electronic annotation

Genes annotated directly (1):
- METTL3 (methyltransferase 3, N6-adenosine-methyltransferase complex catalytic subunit): involved in, IBA; IEA

Genes annotated directly: involved in, IEA (10):
- A0A8I3Q3B3
- A0A8I3Q4U9
- ADAR (adenosine deaminase RNA specific)
- ADARB1 (adenosine deaminase RNA specific B1)
- APOBEC1 (apolipoprotein B mRNA editing enzyme catalytic subunit 1)
- CMTR1 (cap methyltransferase 1)
- HNRNPAB (heterogeneous nuclear ribonucleoprotein A/B)
- LOC607384 (pre-mRNA-splicing regulator WTAP-like)
- METTL14 (methyltransferase 14, N6-adenosine-methyltransferase non-catalytic subunit)
- WTAP (WT1 associated protein)

Further genes annotated to more specific terms (9):
PUSL1, PUS1, TRUB1, DKC1, RPUSD3, RPUSD2, PUS3, RPUSD4, TRUB2
